intestinal type L enteroendocrine cell differentiation
Gallus gallus, Gene Ontology annotations

The process in which relatively unspecialized cells acquire specialized structural and/or functional features of an intestinal type L enteroendocrine cell. Intestinal type L enteroendocrine cells are found in ileum and large intestine and secrete glucagon-like peptides.

Identifier: GO:7770023
Parent terms: is a enteroendocrine cell differentiation; is a intestinal epithelial cell differentiation
Aspect: biological process
Evidence codes: IEA electronic annotation

Genes annotated directly (1):
- ARX (aristaless related homeobox): involved in, IEA
